Abnormal Passive Avoidance Behavior MP:0002799
Mus musculus, Enrichr library MGI Mammalian Phenotype Level 4 2024

Set type: genes associated with a phenotype
Resource: http://www.informatics.jax.org/

Genes (16):
Apbb1 Arsa Cd47 Doc2a Drd1 Epm2a Gnai1 Hdc Il6 Lypd1 Man2b1 Mapk3 Mchr1 Oprl1 Ptma St8sia2
